# regulation of gliogenesis

Organism: Homo sapiens
Source: miEAA, miRPathDB GO Biological process mature

microRNAs (18):
- hsa-miR-223-3p
- hsa-miR-200a-3p
- hsa-miR-205-5p
- hsa-miR-10b-5p
- hsa-miR-144-3p
- hsa-miR-107
- hsa-miR-9-3p
- hsa-miR-138-5p
- hsa-miR-34a-5p
- hsa-miR-130a-3p
- hsa-miR-200b-3p
- hsa-miR-9-5p
- hsa-miR-146a-5p
- hsa-miR-200c-3p
- hsa-miR-101-3p
- hsa-miR-126-3p
- hsa-miR-1471
- hsa-miR-204-5p
